Gene set: MP_PIGMENTATION_PHENOTYPE
Species: Mus musculus
Database: MSigDB 2026.2.Mm, Mammalian Phenotype Ontology
Description: the observable morphological and physiological characteristics of mammalian organisms that are manifested through the deposition or aggregation of coloring matter in any tissue or cell of the organism
Exact source: MP:0001186

Members (635):
Ttc7, St7, Krt9, Spta1, Plod2, C1qtnf5, Sirt7, Chfr, Hif1an, Yeats2, Mpv17, D5Ertd579e, Atp9b, S1pr2, Tm9sf3, Polg, Edar, Acd, Spink12, Pax3, Arpc1b, Crb1, Bms1, Bloc1s6, Pax6,
Pts, Mgme1, Mysm1, Hells, Polr1c, Pcbd1, Trpm3, Rbp4, Dcc, Ppt2, Lmo7, Cep290, Tyrp1, D430041D05Rik, Srbd1, Arcn1, Mfrp, Pot1b, Med12l, Ncoa6, Abi2, Foxc1, Mlana, Nf1, Ntrk1,
Map3k1, Cd46, Mprip, Tmem72, Hps5, Myo7a, Gabrb3, Zdhhc21, Tubb2a, Per2, Zeb1, Hbs1l, Arhgap25, Utp20, Bltp2, Atp13a2, Rap2b, Pdgfb, Cers1, Myom2, Ccdc28a, Tyr, Trp53, Eif3c, Arf2,
Atp2b3, Carmil2, Foxn1, Ets1, Appbp2, Rpl38, Hdac7, Fscn1, Hps4, Ruvbl2, Atxn7l3, Pfas, Gramd2b, Cdkn1b, Eda, Sox10, Ednrb, Lmx1a, Mapk15, Atr, Rps21, Bnc1, Zfp141, Gnpat, Zc3h7a,
Xylt1, Fas, Alg8, Sox2, Tbx15, Caskin1, Corin, Snap23, Apoe, Tmem135, Kynu, Drc7, Nadk2, Pah, Mypn, Pknox1, Cidea, Prpf3, Trank1, Phkb, Mdm2, Rad50, Fat1, Dtnbp1, Pole4,
Pomc, Rxra, Tmc4, Klhl5, Krt17, U2af1, Wdr12, Gpr143, Crx, Ano8, Hgf, Mtmr6, Mon1b, Fcrla, Kmt2b, Szt2, Ccl2, Wdr6, Rnf168, Agbl1, Nphp4, Ostm1, Rps12, Prph2, Tuba8,
Hcfc1, Tfec, Rex1bd, Tbc1d32, En1, Csnk2a1, Tmem79, Erp44, Sema4a, Rack1, Dsg4, Pdpk1, Vps33a, Dst, Cux1, Fam24b, Spag9, Ppargc1a, Ecpas, Stmn3, Mpzl2, Rs1, Ppp5c, Cotl1, Prcd,
Pcare, Edem3, Rcc2, Cystm1, Hoxc13, Lca5, Rln3, Cyp19a1, Kit, Adat2, Rabggta, Cxcl17, Mir129-2, Glmp, Gpc3, 4930453N24Rik, Dapl1, Atf6, Polh, Arhgap35, Slc6a19, Col1a1, Zbtb8os, Arpc5l, Btd,
Kctd19, Lancl2, Mpzl3, Hephl1, Ccr2, C7, Dimt1, Tal1, Prkcq, Fzd4, Sbno1, Serpinc1, Slc9a8, Gpnmb, Adcy1, Gli3, Crcp, Slc4a5, Timp3, Dnajb2, Tpbgl, Tmem163, Foxc2, Nhlrc1, Pus1,
Bex2, Bace2, Ppfia1, Ovol1, Grn, Krt35, Tmem175, Lmod3, Eif3f, Sema3c, Phyhd1, Bola2, Zswim5, Ercc2, Coro2b, Bcl2, Adamts9, Mmgt2, Cspp1, Gcnt7, Slc45a2, Smoc1, Acadsb, Ak4, Prodh,
Snx5, Mcm2, Naglu, Slc24a3, Cisd2, Rprd2, Sparc, Cdc123, Hps1, Phactr4, Safb2, Prpf31, Mpv17l2, Tbx10, Frmd4b, Sel1l3, Efemp1, Hps6, Fryl, Kdm8, Eed, Qsox1, Bloc1s1, Abcd3, Wwtr1,
Adamts20, Tmem98, Lef1, Tbx19, Zc3h13, Atp8a2, Pitx3, Mettl16, Irx6, Pacrg, Recql4, Dock7, Mkln1, Obp2a, Sik2, Ndp, Magoh, Cln8, Sars1, Sufu, Kxd1, Prss56, Cop1, Clcn2, Ptch1,
Ctla4, Traf6, Pax2, Chmp7, Pde3b, Snrnp40, Cerkl, Gnaq, Prkcz, Cbl, Cabp2, Tedc2, Oca2, Krt4, Psg26, Aebp2, Rab28, Fshr, Dcp2, Pepd, Nsdhl, Uqcrfs1, Ppt1, Chrng, Apex2,
Rag1, Dguok, Prom1, Gba1, Tsnax, Bmp7, Vdr, Bloc1s2, Ank1, Trappc6a, Aasdhppt, Ddx59, Ggt1, Mir100, Slc7a11, Zfp746, Bend3, Vsx2, Mfsd8, Mdm4, Atp7b, Slc38a8, Mon2, Elovl3, Ophn1,
Atrn, Arpc2, Rpl24, Adam9, Vldlr, Rab27a, Zfp512, Ece1, Ptprk, Hspd1, Eddm3b, Msx2, Mertk, Ldlr, Ctnna1, Adamtsl4, Hs2st1, Ctsj, Casp3, Dusp18, Bbs4, Emc4, Ap3d1, Rps7, Aph1c,
Zfp438, Alms1, Csnk1g2, Dnase1l2, Mcph1, Tmt1b, Tesk2, Cdc23, Fancl, Ap2a1, Cyp4f14, Fnta, Prpf8, Wdr45, Usf2, Krt76, Serpinf1, Rxylt1, Ten1, Naa10, Lpgat1, Supt20, Rpe65, Heatr4, Liph,
Eif3d, Mrgprg, Gpatch4, Tmie, Htr2c, Ctns, Endog, Tasor2, Vps26c, Tmem161b, Usp39, Pou1f1, Tub, Vac14, Ubiad1, Rbm6, Pxdn, Rbp1, Brat1, Gata3, Tpcn2, Edaradd, Kitl, Fig4, Aldh2,
Sod2, Rpl27a, Mxra8, Stra6, Kat14, Rps19, Chic2, Rigi, Nrl, Epb41l1, Edn3, Ikbkg, Hectd1, Otc, Hnrnph2, Sik3, Barx2, Abcb5, Mbtps1, Zc3h4, Snx33, Tmem131, Cep350, Elovl4, Mgrn1,
Ube3d, Dct, Pmel, Slc41a2, Samd11, Dph6, Nt5dc1, Sis, Zzef1, Gtpbp4, Srsf5, Tspyl1, Gsto1, Nmnat1, Cgref1, Rpgr, Col18a1, Gsta4, Abca4, Prss2, Unc119, Cog6, Gna11, Hadha, Fbxo10,
Palmd, Fuca1, Mmaa, Pitx2, Klhl32, Gpr161, Mvd, Lama4, Prkdc, Asap3, Rho, Dph1, Sox18, Mfsd2a, Tnrc6c, Dusp7, Porcn, Hsf4, Hlcs, Dync1li2, Mical3, Trip13, Krt1, Krt2, Cyp4v3,
Alg1, Senp7, Bloc1s4, Gt(ROSA)26Sor, Tnks2, Ascl1, Zc3h11a, Sema4c, Nol9, Baz2b, Slc39a10, Alk, Otogl, Vps35, Polr2h, Cyb561, Taco1, Sec62, Sdc2, Plxnb2, Myo5a, Drd2, Alg9, Fam151b, Bloc1s3,
L1cam, Ptpn6, Pcm1, Cdc42ep5, Hps3, Krt71, Scaf8, Adam17, Sf3b3, AU040320, Luc7l, Tet1, Casr, Setd5, Tulp1, Frem2, Mdm1, Fndc3b, Mab21l1, Eml4, Srsf4, Dhx38, Pdgfc, Zfp711, Atox1,
Col17a1, Snai2, Ttc7b, Afg1l, a, Gas1, Saxo4, Mcoln3, Atp7a, Rps20, Ankle1, Src, Lrrk2, 1600014C10Rik, Spns2, Brca1, Slc26a4, Lyst, Braf, Zfp706, Cfh, Mc1r, Lrrn3, Best1, Tmprss6,
Msi1, Prr9, Rab38, Vangl1, Mlph, Ace2, Brip1, Fgfr2, Zic2, Slc30a4, Rlbp1, Acy1, Slc45a4, Otx2, Rbpms2, Cldn13, Ctif, Lmna, Dram2, Brd3, Tlr4, Gtf2ird1, Med1, Pnpla2, Rhbdf2,
B3glct, Wnt10a, Dcaf15, Clcn7, Ppfibp1, Lrp5, Igfbp3, Slc6a8, Myo10, Grm1, Cmya5, Ap3b1, Mitf, Tmeff1, Egfr, Cngb1, Crot, Fuz, Tcea2, Ints7, Slc24a5, Ldaf1, Taok3, Arb2a, Smc3,
Mab21l2, Oat, Chm, Bloc1s5, Mfsd12, Pcbp3, Rnf34, Tfap2a, Gramd1b, Cdk20
